Dendritic cell, Thymus
Homo sapiens, CellMarker 2.0

Cell Ontology: CL:0000451
Papers: Intrathymic and extrathymic development of human plasmacytoid dendritic cell precursors in vivo. Blood 2002 (PMID 11929763) | Natural killer dendritic cells have both antigen presenting and lytic function and in response to CpG produce IFN-gamma via autocrine IL-12. Journal of immunology (Baltimore, Md. : 1950) 2005 (PMID 15728467) | Stories From the Dendritic Cell Guardhouse. Frontiers in immunology 2020 (PMID 31921144)
Tissue: Thymus
Condition: normal

Marker genes (6):
- CD80 (CD80 molecule): experiment (PMID 11929763)
- CD83 (CD83 molecule): experiment (PMID 11929763)
- CLEC10A (C-type lectin domain containing 10A): review (PMID 31921144)
- CLEC9A (C-type lectin domain containing 9A): review (PMID 31921144)
- ITGAX (integrin subunit alpha X): experiment (PMID 11929763, 15728467)
- THBD (thrombomodulin): reported as CD141; review (PMID 31921144)
